Gene list: extraosseous ewing's sarcoma
Species: Homo sapiens
Database: Harmonizome dataset DISEASES Text-mining Gene-Disease Association Evidence Scores
Set type: disease
Association: gene-disease associations from automated text-mining of biomedical literature
Measurement: association by text-mining

Genes (19):
- EWSR1 (EWS RNA binding protein 1)
- CD99 (CD99 molecule (Xg blood group))
- MYF6 (myogenic factor 6)
- MYF5 (myogenic factor 5)
- MYOD1 (myogenic differentiation 1)
- ENO2 (enolase 2)
- FANCL (FA complementation group L)
- ETV4 (ETS variant transcription factor 4)
- CENPV (centromere protein V)
- FLI1 (Fli-1 proto-oncogene, ETS transcription factor)
- DES (desmin)
- BSG (basigin (Ok blood group))
- MYOG (myogenin)
- PIDD1 (p53-induced death domain protein 1)
- LCK (LCK proto-oncogene, Src family tyrosine kinase)
- B3GAT1 (beta-1,3-glucuronyltransferase 1)
- GFAP (glial fibrillary acidic protein)
- TH (tyrosine hydroxylase)
- B2M (beta-2-microglobulin)
